PXN-AS1 (PXN antisense RNA 1)
Homo sapiens, LncTarD

Positively regulated targets (1):
- PIP4K2B (phosphatidylinositol-5-phosphate 4-kinase type 2 beta): Pancreatic cancer, ceRNA(miR-3064), cell proliferation(+);cell invasion(+);cell sphere formation(+); PMID 31488171
